Organism: Mus musculus
Source: miEAA, NPInter precursor

microRNAs (1):
- mmu-mir-145a

microRNA set: NONMMUG025763
